# PD226007

Organism: Homo sapiens
Source: Probes & Drugs

Targets (6):
- HPGD (15-hydroxyprostaglandin dehydrogenase): biochemical pActivity 5.45
- GAA (alpha glucosidase): biochemical pActivity 4.45
- HIF1A (hypoxia inducible factor 1 subunit alpha): biochemical pActivity 6.0
- ALDH1A1 (aldehyde dehydrogenase 1 family member A1): biochemical pActivity 4.6
- KDM4E (lysine demethylase 4E): biochemical pActivity 5.7
- GLA (galactosidase alpha): biochemical pActivity 4.45
